Organism: Homo sapiens
Source: ChEA3 tissue library, breast
Content: genes co-expressed with the factor in samples of this tissue

Co-expressed genes (300):
CWC15, FAM133DP, XAGE1B, AC133965.1, HMGB1P21, RP11-484L7.1, LRRC69, RP11-631M6.2, RPL21P43, RHOQP1, HMGB1P3, LYAR, GAPDHP27, RPL31P59, RP11-354K4.1, CNNM2, IFT22, ZNF502, ANKRD20A4P, POU2F2, POLR3GL, LY9, AC000374.1, LYPD8, MUC21,
CTC-554D6.1, RPL37A, RBM44, RP5-934G17.6, MARK3P3, IL1RAPL1, RPL23AP30, RP11-434C1.6, XXBAC-B476C20.10, AHCYP8, HNRNPA1P73, CTC-458A3.1, PALS2, RP11-342M1.6, BNIP3P38, BTF3P5, MTND6P18, GOLGA6L10, RP11-290O12.1, LRRC47, OR4Q3, RPL21P66, SBF1P1, KRT18P32, RP11-1060J15.5,
DUTP1, RP11-713H12.2, PHF13, IMPDH1P4, RP11-380G5.3, ANKRD20A1, ACTMAP, MC5R, RP11-490K7.1, PTH2, RTF1, LCMT2, RP11-345K20.2, SLITRK5, CYCSP38, CYLC2, PCNPP5, RP11-99A14.1, CLEC19A, PSMG4, ARFRP1, METAP2, TRAV8-2, DLEC1, WBP4,
CENPC, RP4-814D15.2, HNRNPKP2, TTF1, AP4M1, PPIAP16, AMY2A, RIPOR1, ARIH1, CTC-543D15.1, RP11-2H8.4, PIN4, EVI5, ING2, MTR, TVP23A, TM4SF20, MTCYBP3, NUCLEOLINP1, TBC1D3I, UBA52P7, MAFF, GXYLT1P6, PTRH1, RP11-162A23.5,
MYL6P5, RP3-468K18.7, RP11-92K2.2, CWF19L2, RP11-330L19.2, USH1G, NABP1, TMEM53, VDAC1P8, NEUROD1, AGGF1P1, LDHC, RPL31P7, TOMM7, KNOP1P1, TRIM61, CRB1, XAGE1A, UPF3AP2, RPS6KA6, RP11-134F2.8, ALG1, CALML6, PLEKHA3, MIA2,
GNL1, AMZ2P1, CTR9, AC006335.11, CTD-2014B16.2, ZBTB43, AL365202.1, GRK4, KRTAP4-16, SLC4A1, EEF1A1P21, RP11-57C13.5, NCALD, RPSAP48, RP11-366I13.3, ATAD3C, RPL31, USP50, BTN3A2, RP11-324H7.1, DNASE1L3, CCDC180, AC008264.4, RP1-272E8.1, UROC1,
RP11-267J23.1, PHACTR1, CADM1, BEX5, PCBD2, SPOCK2, FRG1, IFI27L2, C19orf18, AC098614.2, UQCC5, RP11-38O23.4, RP11-488L18.1, AP000354.2, CTD-3199J23.6, TTL, TDRD3, LCTL, RP11-454F8.2, SNRNP27, CARD6, EME1, FBXW12, ATP6V1E2, MEA1,
PLD4, KCNJ15, MYL6P3, DCAF8L2, RP11-673C5.1, TTC1, RPL21P33, LARP6, PRKXP1, PTGDR2, USP4, WFDC8, IFT88, HSD17B8, CATSPERH, FTH1P4, SYF2, TAOK3, HLA-DQB2, GLTP, BLACE, NKAPD1, CTD-2576F9.1, GAD2, RAB13,
CIRSR, NOL7, RP11-582E3.5, PAEP, PDCD7, ACSL6, ZSWIM7, RGS16, FMC1, CCDC34, GPANK1, FDPSP3, RP11-382J24.2, VN1R1, STK38, REXO2, LGSN, ZP2, SPHK2, RP11-560B16.5, RPS26, RPS15AP10, CTB-50L17.2, RPSAP52, SLC22A9,
DYNC2I1, EEF1A1P20, C3orf62, CFAP107, SNRNP35, RPL31P63, USP9YP4, RP3-461F17.1, PWP1, EEF1A1P2, KCNJ3, RP11-777J24.1, MCTP2, SBF1, MRPS31, DRC12, RP11-583F2.1, SMAGP, HNRNPKP1, TIMM8B, RAB27A, HACD1, RP11-339A7.1, HABP4, SP140,
LGALS14, GDPGP1, MESD, HMGN1P16, STPG1, RP11-810D13.1, GAPDHP67, XKR5, ABCF1, TNFSF13B, ILRUN, DND1, HEPACAM, IL9RP3, RP11-203F10.6, SLITRK2, RP11-8L18.2, RP11-1016B18.1, CTC-563A5.4, PAFAH1B2, SUFU, RP11-118F2.2, NDUFAF2, INTS13, RP3-511B24.5,
GTF2IRD1P1, AC009414.1, ZFP82, USP27X, ADAMTS20, CTLA4, RP11-454L9.2, CCDC15, NUDCD2, EIF5B, DZIP1L, HSP90AB6P, PDZD7, NBPF20, SETP2, NBPF9, DMRT1, RP11-193E15.4, GAPDHP68, YY1P2, CHRNE, RP11-23J18.1, RDH8, PBXIP1, RP11-462B18.1

Transcription factor: DUXA (double homeobox A)
